Organism: Homo sapiens
Source: Human Phenotype Ontology gene annotations

Genes with this phenotype in their diseases (19):
- ASPA (aspartoacylase): Mild Canavan disease (ORPHA:314918, occasional)
- CEP85L (centrosomal protein 85L): lissencephaly 10 (OMIM:618873, 1/13)
- COG6 (component of oligomeric golgi complex 6): Hypohidrosis-enamel hypoplasia-palmoplantar keratoderma-intellectual disability syndrome (ORPHA:363523, occasional)
- CWF19L1 (CWF19 like cell cycle control factor 1): Autosomal recessive cerebellar ataxia due to CWF19L1 deficiency (ORPHA:453521, frequent); autosomal recessive spinocerebellar ataxia 17 (OMIM:616127, 1/1)
- DHRS3 (dehydrogenase/reductase 3): craniosynostosis-scoliosis syndrome (OMIM:621499, 1/9)
- EEFSEC (eukaryotic elongation factor, selenocysteine-tRNA specific): neurodevelopmental disorder with progressive spasticity and brain abnormalities (OMIM:621102, 1/1)
- GATA6 (GATA binding protein 6): Pancreatic hypoplasia-diabetes-congenital heart disease syndrome (ORPHA:2255, very rare)
- GRIN2B (glutamate ionotropic receptor NMDA type subunit 2B): developmental and epileptic encephalopathy, 27 (OMIM:616139, 1/2)
- LARP7 (La ribonucleoprotein 7, transcriptional regulator): Alazami syndrome (ORPHA:319671, frequent)
- LEF1 (lymphoid enhancer binding factor 1): Ectodermal dysplasia 17 with or without limb malformations (OMIM:621224, 1/12)
- OCA2 (OCA2 melanosomal transmembrane protein): Angelman syndrome due to maternal 15q11q13 deletion (ORPHA:98794, occasional)
- RIC1 (RIC1 partner of RAB6A GEF complex): Catifa syndrome (OMIM:618761, 4/8)
- SDHA (succinate dehydrogenase complex flavoprotein subunit A): Isolated succinate-CoQ reductase deficiency (ORPHA:3208, occasional)
- SDHAF1 (succinate dehydrogenase complex assembly factor 1): Isolated succinate-CoQ reductase deficiency (ORPHA:3208, occasional)
- SDHB (succinate dehydrogenase complex iron sulfur subunit B): Isolated succinate-CoQ reductase deficiency (ORPHA:3208, occasional)
- SDHD (succinate dehydrogenase complex subunit D): Isolated succinate-CoQ reductase deficiency (ORPHA:3208, occasional)
- THOC6 (THO complex subunit 6): THOC6-related developmental delay-microcephaly-facial dysmorphism syndrome (ORPHA:363444, very frequent)
- TRAPPC9 (trafficking protein particle complex subunit 9): intellectual developmental disorder, autosomal recessive 13 (OMIM:613192, 1/3)
- UBE3A (ubiquitin protein ligase E3A): Angelman syndrome due to maternal 15q11q13 deletion (ORPHA:98794, occasional); Angelman syndrome due to a point mutation (ORPHA:411511, frequent)

Phenotype: Mild microcephaly
Decreased occipito-frontal (head) circumference (OFC). For the microcephaly OFC must be between -3 SD and -2 SD compared to appropriate, age matched, normal standards (i.e. -3 SD <= OFC < -2 SD).
Identifier: HP:0040196
Parent terms: is a Decreased head circumference
